Transcription factor: PDX1 (pancreatic and duodenal homeobox 1)
Species: Homo sapiens
Database: ChEA3 tissue library, skin
Content: genes co-expressed with the factor in samples of this tissue

Co-expressed genes (300):
MNX1, POU4F1, E2F6P4, LBX1, NKX2-5, RHOXF1P3, BARHL2, CDX2, HEY1, HMX1, ZNF768, GATA4, RP6-24A23.6, AMOT, HOXD13, SPDYC, RADX, HOXB9, PRDM13, CRYGD, RPS2, IRS4, GPC5, CSNK1E, ZNF703,
RP11-345F18.1, GBX1, SHISA8, NKX3-2, GSTM3P1, SPINK2, ALKAL1, P2RX2, FOXRED2, RASGEF1C, DHFR, HAPLN2, UTS2R, RHOXF1P1, NUP62CL, RPRM, ZNF503, EXO1, PARP1, RPS4X, CDC25A, IGLVIVOR22-1, FOXC1, RPL39, SLAIN1,
BCOR, CDT1, HOXA5, HAND1, SCGB1D4, CALCB, ESX1, PAX2, TSPY6P, GUSBP12, CDC7, RP3-380C13.2, RP11-265D20.1, MAZ, OR4C12, RP11-474C8.3, RP11-690C23.4, CYP4F32P, LRFN1, USP1, RNF40, PDIA2, GDI1, ZCCHC12, OLIG2,
TOMM20, WI2-2118C23.2, NTMT2, OR52K1, SALL4P2, RBBP7, ABCC8, SMIM45, CSPG5, RP13-346H10.2, HES4, TAS2R2, HMGN1, RP11-272M24.2, RNF138, PYCR2, RAC3, PAN2, PPP1R26P4, H1-0, OR6B1, GRXCR2, CBY2, HDAC1, NKX2-3,
CIMAP1D, ATP6V0E2, C1orf35, CRHR1, C19orf81, EEF1G, SCML1, EPHA7, C1QL4, RPL4, NUP133, RARRES2P11, EMX1, SOWAHA, GPR31, NKX2-2, URAD, CORO7-PAM16, BEX2, CLEC4F, CKB, EMD, ATF4, FAM50A, SLC22A24,
NKX2-4, ARF1, RBM11, RP11-415I12.2, AK2, PDXP, PNCK, RBBP4, MYBL2, GAB4, FUZ, AC002069.6, C2orf72, KRT18P67, PRPS1L1, IGLL3P, PPP1R8, RIPPLY2, FUT5, DUSP9, KCNJ4, MDK, COQ8A, HPCAL4, PRR14,
TSC22D3, SMC1A, YARS1, MANEAL, MIEF1, HIRIP3, NCAPD3, RP11-136I13.2, ISYNA1, FBXL21P, DTL, FLT4, NT5C1A, PVALB, GPR27, ANKRD34B, SGSM3, EEF2, COL6A4P2, SNAP91, PNMA8A, EEF1A2, NUP210, PYGL, ASB12,
RPL29, GLA, ADAMTS13, VARS2, RP11-554D14.4, SEPHS2, DARS2, GAD2, RPL36A, CDK16, CCR12P, RP3-382I10.3, DIPK1B, SULT4A1, GRK6, RP11-761N21.2, MROH2B, FANCI, NECAP1P1, HMGCLL1, RPA2, ZNF664, GLO1, RP11-178L8.4, LIG1,
PGBP, TAF5L, RFC5, MST1, ADCK2, MRPL37, CCDC181, HBQ1, SERBP1, RPRD1A, TCF24, MMD2, CALY, GALNT13, PNLIPRP2, OR1K1, ADAM11, RP11-97F8.1, GSC, RPSA, SNRNP70, NCAPG2, SLC4A9, DEFB126, BP-2171C21.4,
RPL8, PRMT6, AC004019.10, HELT, GXYLT1P2, H2AB1, AVPR1B, FEN1, HTATSF1, RP11-434D2.8, AC009969.1, RP11-359P18.8, RP11-12D5.2, AC097499.2, RP11-585F1.8, CROCCP1, DHX30, HOXD10, TEKT5, FECHP1, RP11-61G24.1, AP000936.1, BMP15, OR52P2P, AC152010.1,
NKRF, KB-226F1.5, PHGDH, ACTR3BP6, RP11-583F24.4, GSTA6P, OR52B1P, ANP32B, DMRT3, CCT8L1P, RP13-177J6.3, SDR42E1P5, RP11-323I14__A.1, CCDC42, MTND5P40, DEAF1, RP1-127L4.10, RPL7P3, VN1R6P, ELOCP30, TSEN15P3, CEBPG, OR10T2, RP4-810F7.1, MTND1P26,
TCOF1, AGBL5, DEFB106A, AC010141.4, ALLC, RP5-967N21.2, OR7A3P, FLYWCH1P1, RPL7A, RP11-111G20.3, PHB1P2, CTB-60E11.12, ARF1P2, RP11-98P2.1, RP4-551E13.2, RRP1B, UBE2SP2, ACTL7B, LIN9, TBX20, UBE2DNL, KHDRBS1, TUBBP5, KRT18P50, TNMD
